Relations of Homo sapiens ADCY8 in curated interaction databases, through Pathway Commons

ADCY8 interacts with ANKMY2 (BioGRID) [PMID 33961781]; C1orf43 (BioGRID) [PMID 33961781]; CALM1 (BioGRID/HPRD) [PMID 10075700, 16258073]; CALM2 (BioGRID/HPRD) [PMID 10075700, 16258073]; CALM3 (BioGRID/HPRD) [PMID 10075700, 16258073]; CFTR (IntAct/BioGRID) [PMID 17110338]; FITM2 (BioGRID) [PMID 33961781]; HACD2 (BioGRID) [PMID 33961781]; LEMD2 (BioGRID) [PMID 33961781]; LGALS3 (BioGRID) [PMID 33961781]; OMA1 (BioGRID) [PMID 33961781]; PEX16 (BioGRID) [PMID 33961781]; PHKG2 (IntAct/BioGRID) [PMID 32707033]; PLAA (BioGRID) [PMID 33961781]; PLD6 (BioGRID) [PMID 33961781]; PPP2CA (HPRD) [PMID 16258073]; STX7 (BioGRID) [PMID 33961781].